Organism: Homo sapiens
Source: Harmonizome dataset GO Biological Process Annotations 2023
Set type: biological process
Association: gene-biological process associations from curated gene annotations
Measurement: association by literature curation

Genes (9):
COLEC10 COLEC11 FCN1 FCN2 FCN3 KRT1 MASP1 MASP2 MBL2

Gene set: complement activation, lectin pathway
Any process involved in the activation of any of the steps of the lectin pathway of the complement cascade which allows for the direct killing of microbes and the regulation of other immune processes. (Gene Ontology, GO_0001867)
Link: http://amigo.geneontology.org/amigo/term/GO_0001867
